Organism: Xenopus laevis
Source: Gene Ontology annotations
Aspect: biological process
Evidence codes: IEA electronic annotation

Genes annotated directly: acts upstream of or within, IEA (5):
adra2c.L, adrb2.L, adrb2.S, nmu.L, nmu.S

Further genes annotated to more specific terms (1):
chrm3.L

GO term: regulation of smooth muscle contraction
Any process that modulates the frequency, rate or extent of smooth muscle contraction.
Identifier: GO:0006940
Parent terms: is a regulation of muscle contraction
Regulates: regulates smooth muscle contraction
Child terms with annotated genes: positive regulation of smooth muscle contraction (1)
